Transcription factor: SSX2;SSX2B
Species: Homo sapiens
Database: TFLink, small-scale evidence

Targets (1):
- MMP2 (matrix metallopeptidase 2): inferred by curator [TRRUST]; PMID 15781633, 29087512
